# thiopurine S-methyltransferase activity

Organism: Pseudomonas aeruginosa PAO1
Source: Gene Ontology annotations
Aspect: molecular function
Evidence codes: IBA biological aspect of ancestor; IEA electronic annotation

Catalysis of the reaction: S-adenosyl-L-methionine + a thiopurine = S-adenosyl-L-homocysteine + a thiopurine S-methylether.

Genes annotated directly (1):
- tpm (thiopurine S-methyltransferase): enables, IEA; IBA

Identifier: GO:0008119
Parent terms: is a S-methyltransferase activity; is a S-adenosylmethionine-dependent methyltransferase activity
